Organism: Homo sapiens
Source: DisGeNET, all sources
Class: Disease or Syndrome

Score 0.1 to 0.3 (2):
- DNASE1L3 (deoxyribonuclease 1L3)
- WAS (WASP actin nucleation promoting factor)

Score below 0.1, mostly text-mined (11):
- MPO (myeloperoxidase)
- PRTN3 (proteinase 3)
- CTLA4 (cytotoxic T-lymphocyte associated protein 4)
- SCP2 (sterol carrier protein 2)
- CD1D (CD1d molecule)
- HSP90AA1 (heat shock protein 90 alpha family class A member 1)
- IGHA1 (immunoglobulin heavy constant alpha 1)
- MBL2 (mannose binding lectin 2)
- MMP11 (matrix metallopeptidase 11)
- LINC01193 (long independently transcribed non-coding RNA 1193)
- WG (Wegener granulomatosis)

Disease: Small vessel vasculitis
UMLS: C4023113
